GO term: microtubule-based process
Species: Xenopus tropicalis
Database: Gene Ontology annotations
Description: Any cellular process that depends upon or alters the microtubule cytoskeleton, that part of the cytoskeleton comprising microtubules and their associated proteins.
Identifier: GO:0007017
Parent terms: is a cellular process
Child terms with annotated genes: microtubule cytoskeleton organization (344); microtubule-based movement (226); microtubule organizing center organization (55); spindle elongation (16); spindle midzone assembly (9)
Aspect: biological process
Further genes annotated only to more specific terms: 461
Evidence codes: IBA biological aspect of ancestor; IEA electronic annotation

Genes annotated directly: acts upstream of or within, IEA (35):
dctn2, dnah10, dnah2, dnajb13, dnal4, dynll1, dynll2, LOC100497157, pafah1b1, poc1a, poc1b, rsph1, tuba1a, tuba1al, tuba1b, tuba1c, tuba1cl, tuba1cl.2, tuba1l, tuba4a, tuba5, tuba8, tubal3, tubal3.2, tubb,
tubb1, tubb2b, tubb3, tubb4a, tubb4b, tubb6, tubd1, tube1, tubg1, tubz1

Genes annotated directly: involved in, IBA (4):
kifc2, kifc3, LOC100490298, picalm
